Organism: Homo sapiens
Source: miEAA, GO Annotations indirect mature

microRNAs (68):
hsa-let-7a-5p, hsa-miR-103a-3p, hsa-miR-125a-5p, hsa-miR-125b-5p, hsa-miR-126-3p, hsa-miR-1284, hsa-miR-135a-5p, hsa-miR-136-5p, hsa-miR-139-5p, hsa-miR-143-3p, hsa-miR-148a-3p, hsa-miR-153-3p, hsa-miR-15a-3p, hsa-miR-15a-5p, hsa-miR-15b-5p, hsa-miR-16-1-3p, hsa-miR-16-5p, hsa-miR-17-5p, hsa-miR-181a-5p, hsa-miR-181b-5p, hsa-miR-181c-5p, hsa-miR-181d-5p, hsa-miR-182-5p, hsa-miR-184, hsa-miR-18a-5p,
hsa-miR-190b-5p, hsa-miR-1915-3p, hsa-miR-192-5p, hsa-miR-195-5p, hsa-miR-196b-5p, hsa-miR-200b-3p, hsa-miR-200c-3p, hsa-miR-204-5p, hsa-miR-205-5p, hsa-miR-206, hsa-miR-20a-5p, hsa-miR-21-5p, hsa-miR-211-5p, hsa-miR-215-5p, hsa-miR-224-5p, hsa-miR-24-2-5p, hsa-miR-26a-1-3p, hsa-miR-29a-3p, hsa-miR-29b-3p, hsa-miR-29c-3p, hsa-miR-30b-5p, hsa-miR-33b-5p, hsa-miR-34a-3p, hsa-miR-34a-5p, hsa-miR-34b-3p,
hsa-miR-34b-5p, hsa-miR-34c-5p, hsa-miR-365a-3p, hsa-miR-375-3p, hsa-miR-376c-3p, hsa-miR-429, hsa-miR-448, hsa-miR-449a, hsa-miR-451a, hsa-miR-494-3p, hsa-miR-497-5p, hsa-miR-503-5p, hsa-miR-630, hsa-miR-7-5p, hsa-miR-708-5p, hsa-miR-9-5p, hsa-miR-96-5p, hsa-miR-98-5p

microRNA set: negative regulation of cellular pH reduction (GO:0032848)
